# MYO3B (myosin IIIB)

Organism: Homo sapiens
Source: KEA3, ARCHS4.coexp library
Content: genes co-expressed with the kinase across public RNA-seq samples

Co-expressed genes (300):
ABCA9 ACBD7 ADGRD2 ADRB1 AFMID ALG14 ANKS4B AP4S1 ARID3A ARIH1 ASB3 ATP1A4 BCAS4 BCDIN3D BPNT1 BROX BTBD7P1 C5AR2 CA5A CACNA1A CACNA1D CATSPERG CCDC122 CCDC30 CCNB3P1
CD47 CDKL1 CELF5 CEP43 CFAP69 CFAP92 CHST12 CHST6 CICP27 CNKSR3 CNR2 COMMD4 CPEB1 CRPPA CSF2RA CYB5R5 CYCSP35 DAW1 DCUN1D3 DMAC2L DNAL1 DNASE1 DPP6 EFR3B EMX2
ERCC4 F2RL3 FADS3 FAM110D FAM124A FAM221A FAM227A FAM228B FAM76A FBXL17 FBXO48 FGF18 FGF8 FKBP9P1 FOXL2NB FUT2 GBP1P1 GCM1 GDPGP1 GPATCH2 GPLD1 GPR35 GPR85 GSTO2 GTF2IRD2
GYG2P1 H2BC26 HCAR1 HERC2P5 HERC2P8 HINFP HMGN1P14 HNRNPA1P40 HNRNPA1P54 HTATSF1P1 HTN1 IDO2 IGHD1-1 IGHD1-14 IGHD1-20 IGHD1-26 IGHD1-7 IGHD1OR15-1A IGHD1OR15-1B IGHD2-21 IGHD3OR15-3A IGHD3OR15-3B IGHD4-11 IGHD4-17 IGHD4-23
IGHD4-4 IGHD4OR15-4A IGHD4OR15-4B IGHD5-12 IGHD5-18 IGHD5-24 IGHD5-5 IGHD5OR15-5A IGHD5OR15-5B IGHD6-13 IGHD6-19 IGHD6-25 IGHD6-6 IGHD7-27 IGHV1OR16-2 IGHVIII-22-2 INO80C IZUMO2 KCNMB1 KCTD19 KIAA1210 KIF6 KIR3DX1 KLHL30 KLHL33
KLLN KRTAP5-14P LINC02210 LIPH LPIN3 LRRC37A LRRC74B LRTM1 LYPD4 MARVELD2 MARVELD3 MAS1 MCF2L2 METTL21A METTL2A MGAT4C MIA2 MOGAT3 MORN3 MPV17L MRPS17P1 MS4A10 MTHFD2P1 NEK5 NEK8
NIFKP4 NMTRS-TGA3-1 NOX4 NPFFR1 NTNG1 NUGGC OLA1P2 OLA1P3 OPA3 OPRD1 OR7D2 PCDHA4 PCDHB1 PCDHGA6 PCNX2 PDE11A PDGFA PDZD7 PGBD4 PIGX PKD1L2 PLA2G4C POU2F3 PPARA PPIAL4G
PPIL6 PPM1N PPP5D1P PSPN PTGIR PXMP4 RAB12 RAD52 RAD54L2 RBM22P2 RGS9 RHD RILPL1 RIPPLY3 RNASEH2B RNFT2 RPGRIP1 RPLP0P2 RPS2P45 RPS3AP46 RPS6KA5 RSRC1 SCLY SCUBE1 SDC3
SENP2 SERAC1 SFI1 SH2D3A SHISA9 SHOX SLC25A48 SLC35E3 SLC60A2P1 SLC9A4 SPATA17 SPATA4 SPATA6L SPIRE2 STPG1 SULT1A1 SUZ12P1 SYCP3 TAF8 TBXA2R TCEANC2 TCF23 TFAP4 TIAL1 TIMM50
TIPE1 TLCD2 TMEM213 TMEM266 TMEM68 TOGARAM2 TRBD1 TRDD1 TRDD2 TRDD3 TRIM41 TRIM60P10Y TRIM72 TRIM73 TRMT9B TSLIG1 TSLIG3C TSPAN10 TSPY16P TSPY21P TTC39C TTC7B U2AF1L4 UBTFL11 UBTFL9
USF1 USHBP1 USP27X USP8 VRK3 WNT3 WTIP XPNPEP3 ZBTB20 ZBTB25 ZBTB8A ZBTB8B ZC3H8 ZDHHC15 ZKSCAN3 ZNF100 ZNF26 ZNF268 ZNF284 ZNF320 ZNF333 ZNF383 ZNF397 ZNF414 ZNF431
ZNF483 ZNF500 ZNF506 ZNF527 ZNF546 ZNF554 ZNF556 ZNF557 ZNF578 ZNF652 ZNF66 ZNF665 ZNF674 ZNF688 ZNF70 ZNF713 ZNF716 ZNF774 ZNF785 ZNF793 ZNF8 ZNF891 ZNF969P ZSWIM1 ZYG11A
